Organism: Mus musculus
Source: TFLink, small- and large-scale evidence (part 1 of 4)

Targets (11638):
Idh3b, Rbpj, Tcf25, Dhx29, Crim1, Srrm3, Rad50, Bltp1, Akap13, Lmf2, Llph, Pum2, Tafa1, Adgrv1, Ppa1, Pi4k2a, Katnb1, Cdc6, Ppif, Vps26b, Dio3, Knop1, Palmd, Arhgap20, Dido1,
Prps1l3, Anpep, Uvrag, Zfp11, Rab27b, Amdhd1, Evi5, Cmc1, Cog4, Mest, Maged2, Ahdc1, Fam120b, Spns1, Gpr160, Coq7, Daam2, Hsdl2, Plekhh1, Ezh1, Tent4a, Map3k10, Yipf3, Cyld, Trio,
Dmrt1, Nfrkb, Sdad1, Gm12258, Rnf214, Ptprk, Vsnl1, Sema4c, Pum3, Selenom, Mtmr2, Grsf1, Cpa4, Rtn3, Irgm2, Rapgef1, Ccng1, Zbtb7c, Ccdc126, Ndufaf8, Eif4h, Bbox1, Aatk, Atp1b3, Zfp811,
Gm3625, Rab12, Srsf11, Calm1, Ypel4, Hap1, Gm42688, Ubash3b, Qpctl, Glg1, Rcc1l, Zfp820, Usp37, Eef2kmt, Pkn1, Zcchc8, Golph3, Grin3a, Serhl, Haghl, Sucla2, 4930503L19Rik, Gm20503, Gm3336, Nol6,
Cog8, Clcn5, Gtf3c3, Oxa1l, Slc19a1, Ubl4a, Stk32a, Supt20, Fmnl3, Pts, Dpy19l2, Scarb1, Arl4c, Lin7b, Ppp2r3d, Ppp1r16b, Zfp933, Myt1l, Ice1, Wnk1, Lrrk2, Rasl11a, Anks6, Ndrg3, Als2,
Tmem179b, Asf1a, Atosb, Rab11fip2, Kiaa0895, Ap1b1, Lipa, Bcar1, Rsu1, Gm20715, Rgs16, Tbx5, Dop1a, Uros, Tmem242, Mpzl1, Spata6, Ccdc89, Phlda1, Atad2b, Atp5f1a, Elavl2, Psmb6, Rad51d, Taf12,
Lsm10, Rnf181, Eml6, Angpt2, Nudt19, Alg10, Tomm6, Atxn10, Ggn, Naa25, Vamp5, Rabgap1, C1galt1c1, Bloc1s3, Ube2f, Gga3, Fgd5, Sergef, Zwint, Inha, Zfp142, Incenp, Hexb, Srf, Churc1,
Hadhb, Tmtc4, Serping1, Snai3, Nt5c, Smad4, Pex7, Txndc15, Glb1l, Nfya, Traip, Pdk2, Tubd1, Tmem106b, Rps6kb2, Gtpbp8, Cux2, Myh10, Trim27, Ltbp2, Urod, Gstt1, Ermap, H1f0, Alg9,
Os9, Lyn, Phospho1, Fam3a, Dusp4, Top1, Fem1a, Ddx46, Adamtsl3, Ubp1, Rnf128, Oasl2, Atp6v1g2, E130114P18Rik, Zc3h3, Iftap, Ift88, Cyp2u1, Zfp13, Bcar3, Taf11, Cdkl5, Psmb5, Cchcr1, Hdac7,
Ptges2, Bclaf3, Sh3tc1, Fance, Ccdc39, Rpl31, C1qtnf1, Duox2, Polr3b, Phf12, Lman2l, Ttll5, Prmt5, Ccdc192, Chn1, Fam204a, Calcr, Tank, Tubg2, Klhl34, Hnrnpdl, Mmd, Eif4enif1, Eif2b3, Fhl1,
Fam53c, Pradc1, Rrp15, Hddc3, Fdxacb1, Iba57, Gm37988, Ppid, 2610318N02Rik, Ube3b, Dtwd1, Ripor2, Ccdc93, Srebf2, Tesk2, Nup205, Shcbp1l, Eif4g3, Gtpbp4, Bahcc1, Cdon, Tnfrsf14, St3gal4, Ltv1, Meak7,
Chac1, Mrps18a, Ilkap, Cab39, Cib1, Wdr73, Acsf2, Zcchc18, Lyar, H2bc14, Tomm20, Ctnnd1, Ttll12, Engase, Zbtb49, Yars2, Col18a1, Ofd1, Fam228b, Prdm9, Pogz, Dnajb9, Dars2, Rasgef1b, BC051142,
Sun1, Fjx1, Galk2, Rps20, Pstk, Lrrfip1, Syt2, Ccs, Usp18, Ca8, Ubn1, Peli1, Itpr1, Ormdl1, Bcl7c, Klf10, Crtc2, Ccnb1, Lrrc24, Gatad2a, Pdzd11, Pnisr, Cggbp1, Dzank1, Sprn,
Zmym3, Apobec3, Axdnd1, Pld1, Yy1, Ndufa13, Nenf, Dnai3, Pggt1b, Frs3, Grp, Banp, Loxl1, Rad9b, Tapbp, Nob1, Tomm40, Ncbp3, Vps72, Ccdc38, Slc35g2, Zfp280d, Galnt1, Dcaf10, Swt1,
Sap30, Dclk2, Timm50, Gpr88, Pak3, Adamts12, Nprl3, Proser2, Ddhd2, Aco2, Suv39h1, Tmt1a, Prkab2, 4930447A16Rik, Mrps18b, Ttpal, Cactin, Stk36, Ctsa, E2f3, Fnbp1l, Apobec1, Ss18l2, Itgb1bp2, Ccdc150,
Pitpnc1, Plk4, Akap8, Bola1, Prorp, Wnt9a, Zdhhc4, Dym, Zfp827, Tti1, Zfp583, Pigv, Amdhd2, Myl2, Septin4, Cog6, Ppp1r13l, 4933430I17Rik, Nus1, Pcgf5, Krtap10-33, Fgfr1, Irak1, Iqgap2, Adcy6,
Nr5a2, Slc25a16, Klhdc3, Zfp866, Brd1, Eef1d, Shd, Xrcc1, Cda, Extl2, Ppm1a, Tor3a, Avl9, Ube2s, Mnat1, Arf4, Esco1, Zfp661, Tph2, Brcc3, Osbpl1a, Yrdc, Mrps16, Mmp17, Sumf1,
Dennd6b, Tigd5, Nup214, Ticrr, Rpl3, Ssh2, Taf15, Ttyh3, Them4, Fabp5, Ppfibp2, Dpp7, Mthfsl, Slc1a5, 9530068E07Rik, Gtf2a2, Kdm1a, Mon2, Akap10, Gchfr, Tmtc2, Rmi2, Fbxo7, Socs4, Xntrpc,
Ccdc6, Nicn1, Dhx15, Nfatc2ip, Gm9955, Ccdc40, Far1, Lmnb2, Dmtf1, Lpcat3, Ankmy2, Fam98a, Plpp4, Wbp2, Exoc8, Zfp598, Wdr36, Serpine1, Pcdhgc3, Zfp369, Aadat, Carnmt1, Edf1, C1d, Pinx1,
Mad2l1, Srd5a3, Cfap20dc, Vwf, Cdc73, Osbp, Cbx7, Pcdh8, Hspa1l, Mcoln1, Ctdsp2, Mrps5, Aarsd1, Spred1, Smarce1, Ndufa11, Gng12, Fcor, Zdhhc2, Gapvd1, Susd4, Frmd8, Zfp764, Dlc1, Scn1b,
Paqr8, Dhrs7b, Eif4ebp2, Glb1, Atp6v0e2, Ube2z, Cep57l1, Styxl2, Dnajc24, Zfp607b, D3Ertd751e, Apoe, Ugdh, Fam149a, Pnma1, Ky, Mrpl50, Foxd2, Degs1, Phb1, Ints7, Gm10762, Ankrd24, Ccrl2, Pik3cb,
Pigx, Cbx5, Gtpbp3, Med27, Trim14, Cygb, Pitrm1, Pex12, Stk16, Ppp2r5d, Tmem218, Dvl1, Nkapd1, Sgsh, Gm10941, Ywhab, Zfp442, Inpp5e, Grik2, Armc1, Polg, Slc45a1, Snrpd3, Serinc3, Tmem184c,
Impg2, Hspa12a, Galnt18, Rbfox2, Hgsnat, Ikbkg, Kifbp, Mrm2, Cutc, Mecp2, Vps13a, Rara, Wfikkn1, Kctd17, Borcs8, Zfp91, Tmem38b, Gm4791, Gm9925, Anapc4, Nrep, Tm7sf2, Atg14, Snrpd1, Akap11,
Dnajb12, Parp10, Impdh1, Pex5, Ccdc28b, Dvl3, Upf3a, Spata2l, Tmem230, Ankrd12, Grm4, Kat7, Whamm, Pemt, Mrpl45, Sh3gl2, Tcaf2, Ints4, Mutyh, Klhdc4, Sugct, Fgfr3, Znhit2, Smim18, Ube3d,
Zfp93, Fbxl21, Tafa4, Spin1, Upf3b, Rrp7a, Ubiad1, Pop7, Slc22a5, Kctd15, Grm3, Stim2, Ptov1, Pfkm, Astn2, Jade2, Gpr3, Cops5, Sowahc, Tmem38a, Dclre1c, Lhfpl7, Phf20, Polr3h, Chfr,
Gcfc2, Zfp579, Fam221b, Ost4, Mycbp2, Shmt1, Nedd9, Tmod4, Plekha1, Top1mt, Jmjd1c, Agbl2, Lpo, Nop14, Glipr2, Slc39a3, Foxb1, Sema3b, Nnt, Cyp51, Plpp1, Serpina3f, Dnaja4, Zfp729a, Mid1ip1,
Nemf, Aida, Snapc2, Tfpi, Ubc, Rhod, Garem2, Myh13, Timm22, Rpl35, Ankrd44, Fam171b, Hsd17b14, Thap4, Rhobtb3, Vgf, Mks1, Slc25a4, Gm28557, Lpcat1, Pqbp1, Msl3l2, Elavl4, Taok3, 2010109A12Rik,
Fhad1, Slc4a3, Cbfb, Noa1, Rbbp7, Zfp664, Atad3a, Zfp189, Prop1, Grcc10, Tent2, Stbd1, Stom, Bmpr1a, Cgas, Impa2, Arhgap6, Map3k1, Fbxo3, Tmem232, Hrob, Src, Myo1c, Ddx21, Emc8,
Aanat, Isl1, Faim, Jag1, Nudt5, Nae1, Pals1, Pcsk2, Rab5if, S100a13, Zfp457, Pde9a, Uggt1, Cptp, Vars2, Nat9, Ampd2, Gm9958, Acp5, Uspl1, Clip1, Thap2, Dlg3, Septin7, Kras,
Zfp692, Cadps2, Tprg1l, Uap1, Plxnd1, Sv2c, Aox1, Aup1, Cpsf4l, Trim21, Zfp846, Pabpc1, Fbxo11, Gng3, Fbxl20, Mpzl3, Zfp451, Slc6a8, Pikfyve, Fam81a, Fam187b, Ostm1, Uqcrfs1, Ghr, Tvp23a,
Abtb2, Pias1, Trappc2, Ttc19, Ankrd52, Mrpl53, Kdm7a, Zdhhc14, Gm10309, Rassf1, Notch1, Zfp663, Ccdc102a, Prss41, Dnpep, Ufsp1, Slc23a2, Dazap2, Dxo, Heatr1, Cacna1b, Fbxo24, Asb6, Gemin2, Rbsn,
Tiparp, Atg3, Polr1b, Elapor2, Pxmp2, Tmem237, Pgm2, Babam1, Soat1, H2-Eb1, Ythdf3, Gpi1, Fancf, Adgra1, Cenpw, Miip, Sox10, Ngdn, Cited2, Rfc1, Cyb5rl, Cox5b, Adgrg2, Orc4, Purb,
Ccnj, Pura, Zfp456, Prpsap2, Ackr3, Calhm5, Zcchc7, Tgs1, Osr2, Zfp472, Cacnb1, Tspyl2, Aste1, Atpsckmt, Ing4, Rnf115, Ccdc66, Smyd2, Herc3, Pdlim5, Slc25a26, Slc66a3, Draxin, Tagln, Hsd17b4,
Mapk8ip3, Ccdc184, B3galt1, Cdk16, Rad54l2, Cisd1, Smc3, Zfp9, Ambra1, Zbtb45, Fmn2, Creb3, Myl12a, Ift46, Ndel1, Psip1, Trub2, Asic1, Btf3l4, Ticam2, Dusp6, Scfd2, Kif2c, Nphs1, Kcnd1,
Gm525, Eogt, Chd9, Cpsf7, Chchd7, Magi2, Mmadhc, Gpr157, Mmp14, Tedc1, Scg3, Gle1, Mrpl39, Jazf1, Asxl1, Prr5l, Slitrk5, Lrrtm3, Poglut2, Gcc1, Arid4a, Etfrf1, Aars1, Cacna2d4, Hscb,
Bmerb1, Nmd3, Pigs, Col14a1, Rps9, Traf3ip2, Slain2, Sco1, Pcbp1, Gm11042, U2af1l4, Lmo1, Slc39a1, Lbhd1, Naa50, Tshr, Ift22, Esrra, Slc16a13, Cenpu, Bnip1, Xrn2, Wnt5b, Strbp, Tnnt2,
Slc16a2, Mrps10, Cep44, Gzf1, Rab2a, Cx3cl1, Gm49342, Zkscan3, Srr, Appl1, Fads2, Zfp1003, Myoz3, Cep350, 2610008E11Rik, Snca, Cebpb, Carhsp1, Gng10, Cwc22, Rpusd4, Lgi2, Sgtb, Abca15, Cpsf6,
Fbxo22, Larp7, Kcna6, Aldh1a3, Trpm3, Spsb1, Hivep1, Stx11, Pla2g7, Gfra1, Rap1gap2, Mrpl27, Igdcc3, Ptges3, Cox5a, Dnajc8, Gpr20, Anp32b, Kif18a, Hsd17b7, Mri1, Chrng, Ankra2, Abhd12, Ikbip,
Esrrg, Cdc40, Nup133, Tcaim, Acad9, Capza1, Hdac11, Maml1, Gk, Alpl, Efcab11, Pgam5, Cep295nl, Erich6, Tas1r1, Cenpv, Amotl2, Trank1, Pmpca, Chmp6, Itgb1, Ubfd1, Pigl, Plcxd3, Kdelr1,
Med18, Slc29a4, Hes6, Adnp, Adgb, Nelfa, Sestd1, Ppt2, Zmym6, Knstrn, Ap4b1, H2ac15, Txndc11, Mycbp, Gm13889, Acer2, Tacc1, Bag6, Usp31, Bzw2, Vsig10, Rhob, Nhsl2, Emc2, Stard4,
Szrd1, Rin1, Grik5, Slc15a4, Atl1, Sgsm1, Gpd1l, Cmss1, Rdh10, Styx, Ostc, Kbtbd2, Mrpl19, Sdhaf2, Cox16, Lmtk2, Kcnj6, Obi1, Rsrc2, Mtnd1, Smo, Tcf7l2, Rit1, Rragd, Col16a1,
B3gat3, Smpd5, Setd1b, Rhoj, Tmem128, Fos, Prr11, Adamts18, Mef2c, Foxj3, Sec23b, Sh3yl1, Ap2b1, Cnn3, Clcc1, Eln, Nipsnap2, Asf1b, Fancd2, Tceanc2, Fbxl5, Gabarap, Clstn3, Sag, Bdkrb1,
Suclg1, Nceh1, Coq6, Snx27, Sel1l, Pet100, Rpl37, Fanca, Ak2, Prr7, Aebp2, Dcakd, Birc2, Fam219b, Gdf9, Gstm7, Ascl4, Cox7a2, Nckap5l, Ptpn3, Capns1, Slc7a2, Nppc, Arid5a, Cuta,
Ssbp1, Crppa, Rhpn2, Tprkb, Fimp1, Col19a1, Gm49486, Tbx3, Cntd1, Cfap53, Ndufa12, Rpl34, Cmip, Gpr37, Rgs14, Blmh, Hsf2bp, Ldb1, Fam234a, Syngr4, Adamts4, Clcn6, Aqp9, Pwwp3a, Hilpda,
Lrba, Gm10699, Map1lc3a, Cfap97d1, Ppil1, Tmem108, Khnyn, Slc11a1, Zfp454, Vma12, Styk1, Tmem185b, Ctif, Zcchc2, Morn5, Rpl36a, Hoxc5, Srpra, Ccdc90b, Mobp, Acbd6, Mpz, Kdm4a, Hectd1, Kitl,
Noc3l, Tmem203, Otop2, Tmem64, Smim33, Rnf7, Anln, Iqank1, Glt8d1, Tpsg1, Fhip1b, Hip1, Dclre1b, Stambp, Adora2b, Msto1, Pcyt1a, Cdv3, Igsf5, Tyms, Lonrf2, Cep135, Usp20, Nsmce4a, Dnase1l1,
Ankib1, Ttc21a, Pacc1, Hnrnpul2, Dnttip2, Acbd3, Ndfip2, Mgat4b, Dnai4, Arsa, Iqgap3, Ids, Aasdh, Ehmt1, Bhlhe41, Serf2, Nacc2, Lrrc14, Cdc26, Khdrbs2, Plekhh2, Phactr1, Rita1, Traf5, Prr36,
Uap1l1, Tmprss5, Atg16l2, Ppp2r2b, Minpp1, Gdap1l1, Cnih3, Adsl, Itgav, Dnaaf19, Zbtb32, Dnase2a, Slc30a6, Dhcr7, Dll1, Msi1, Git1, Rps3, Moap1, Arrdc4, Snhg16, Zfp74, Pcnx3, Fgf9, Slc36a1,
Plpp7, Gpd1, Celsr3, Tril, Lhx1, Atp6v1a, Polg2, Lamtor1, Wac, Gpx4, Pds5b, Ints10, Usp5, Ptprg, Nap1l3, Zfp638, Trpm5, Psmb4, Eri2, Timm13, Galntl6, Tmem160, Matr3, Disp2, Tusc3,
Selenop, Cd40, Glipr1l1, Mapk10, Dnah9, Slc7a5, Polr2h, Myt1, Agt, Rab4a, Tmem9b, Hdlbp, Zfp28, Stradb, Pdss1, Pabir1, Hspbap1, Mamld1, Frat2, Tle6, Urb2, Tm9sf1, Slc61a1, Dguok, Prss35,
Pknox1, Edrf1, Wdr18, Zbtb7b, Kctd3, Tpr, Nox1, Rbm43, Gak, Galnt11, Khdrbs3, Gm10642, Laptm4b, Gm10277, Ndufb8, Inhbc, Klf7, Arap2, Elmo1, Gm11992, Slc20a2, Pld3, Mapre1, Fbxw11, Thap12,
Higd2a, Tbca, Garnl3, Qki, Irf2, Steap4, Gpx2, Cdkn2a, Ppm1j, Smpd2, Trmt6, Otos, Xrcc6, Cldn12, Tnik, Bad, Gfpt1, Xylt2, Ptprj, Rnf227, Tubgcp3, Sec61a1, Ddx1, Kptn, Sall3,
Arhgap17, Slc25a27, Atg4c, Tmem204, Man1c1, Ptger4, Tgds, Bag1, Ptch1, Dctpp1, Gorab, Mettl28, Fkbp15, Rab31, Atf7ip, Atp6v1c2, Als2cl, Sobp, Dnai2, Zdhhc9, Dazap1, Dmac2, Psmb2, Adam10, Agpat4,
Timp3, Gskip, Spsb3, Flvcr2, Rpe, Zfp260, Rpl11, Lpl, Eif2b2, Hyal2, Zfp689, Ttc39a, Stk17b, 2310022A10Rik, Nthl1, Alox5, Hmgxb4, Lama4, Ifi27, Elp6, Miga1, Ppp2r2d, Ncoa6, Slc7a4, Hspg2,
Nme1, Trim39, Efna5, Snx21, Kxd1, Idua, H13, Aar2, Peg3, Arc, Aldob, Slc35a3, Galnt4, Fzd5, Sik2, Tmem192, Cpeb2, Il12rb1, Akap6, Alg14, A830031A19Rik, Nup54, Tra2b, Nudt8, Spats1,
Fbxo36, Ube2j1, Hfm1, Slc38a4, Acaa1a, Ark2n, Zmynd10, Rab1a, Apex2, H3c2, Cyp27a1, Zfp935, Brd8, Otx1, Bcan, Slc7a6os, Clasp2, Chchd6, Gtf2ird2, Slc16a6, Dpy19l4, Cwf19l2, Yjefn3, Ppp4r3a, Rabgap1l,
Vamp8, Tspoap1, Lhx9, Abca17, Mt1, Akr1b8, D7Ertd443e, Nabp2, Rd3, Det1, Pigz, Plch1, Fam219a, Phyhipl, Scgb1c1, Prelid1, Enpp4, 1700064H15Rik, Pmepa1, Srsf6, Evx1, Map7d1, Agpat5, Slc36a4, Zfp248,
H2bc4, Taf1a, Prpf40b, Cip2a, Usf2, Gpc5, Lsm5, Cbfa2t2, Sppl2b, Larp4, Arid3a, Hsd17b12, Fktn, Arcn1, Trpc3, Ppip5k2, Usp4, Wwp1, Naa30, Chek1, Mei1, Tubgcp5, Sh3bp5l, Creld2, Drc2,
Cnrip1, Tox, Capzb, Htatsf1, Gadd45g, Adk, Ccnd2, Ddx23, Tars3, Ifit1bl2, Kdsr, Igf2bp3, Ypel2, Atpaf1, Myzap, Dmac2l, Exoc1, Rsph3b, Pcgf6, Ftl1, Fcgrt, Polr3f, Ulk1, Ruvbl2, Zfp58,
Fn3krp, Eif3m, Mex3a, Bbip1, Secisbp2, Zfp942, Acadm, Cyp2ab1, Hadh, Arhgap42, Odf2l, Tbx18, Samd13, Cfap36, Dbndd2, Dnajb2, Mfap3, Cgrrf1, Vcan, Serinc2, Thap7, Kif1a, Zswim1, Tmem205, Bdh2,
Aff4, Dcp1b, Epm2aip1, Sh3bp4, Magi1, Setd7, Satb1, Rnf187, Endov, Atpaf2, Hspa4l, Tmem210, Pin1, Slc2a3, Pagr1b, Garin1b, Timeless, Cep131, Plxna3, Mlxipl, Zfp652, Prodh2, Sugp2, Sar1b, Rprml,
Rpgrip1l, Siva1, Mbip, Ube2q1, Lin28b, Snx1, Proser1, Ralbp1, Isca2, Rbm28, Apela, Tmem147, Dph1, Trak2, Lgals3bp, Usp36, Ranbp9, Dcaf8, Ankrd6, Trpc4ap, Klhl28, Ninj1, Adap2, Rab29, Hoxa1,
Psme3, Lhfpl3, Eno1, Cnot10, Rtn4ip1, Dgat2, Stk10, Ldlrad3, Mbnl1, Ndufaf6, Tatdn2, Gulp1, Gata3, Fzd3, Rnf6, Naa40, H2aj, Samd12, Pcyox1, Fam89a, Ifnar2, Iqch, Zranb1, Tspan14, Rmc1,
Tcof1, Mical3, Spef1l, Pde7b, Klrb1a, Ankrd9, Angel1, Mob1a, 2310057M21Rik, Cyhr1, Cnot6l, Timm21, Nat8l, Ccnh, Nek11, Frmd3, Ndor1, Tbce, Smg8, Gm20431, Cic, Dysf, Rpl14, Zfp696, Lbr,
Sri, Ldhb, Fnip2, Txnrd3, Kiz, Ralgds, Slc35e3, Lims1, Lrrc27, Zfyve26, Hycc1, Cyp20a1, Dpm2, Tmem33, Pcyt1b, Ubr7, Zfp36, Gstm1, Hps5, Pycr1, Zmat2, Socs7, Atp1b1, Rpl26, Fyco1,
Arvcf, Uhrf2, St7, Zfp213, Tbc1d32, Mxd3, Dtwd2, Cntnap1, Pcid2, Brox, Coq9, Npat, Fbxo30, C1ql4, Pih1d2, Irgm1, Tet1, Nsmce2, Wdr82, B3galnt2, Synj1, Slc25a5, Slc72a1, Nol4l, Mboat2,
Skic2, Iffo2, Riox2, Ufm1, Oas1b, Hdhd3, Zfp708, Pomgnt2, Ndfip1, C8g, Chd1, Adamts8, Rab36, Pgp, Snf8, Psma4, Stmn1, Col9a3, Ndufa2, Nit1, Vipas39, Prmt8, Serpina3i, Cc2d2a, Anapc15,
Zfp759, Hnrnpul1, Wipf3, Ube2fb, Abhd13, Robo1, Hs3st3b1, Trnp1, Sox4, Bltp3a, Rbm45, Pdik1l, Thrb, Rb1, Slc25a13, Lacc1, Lrrn3, Eipr1, Tbc1d23, Cfap298, Tmem223, Zmat5, Farsa, Klc4, Slc9a9,
Med17, Cradd, Zfp219, Cnot8, Vamp4, Hcrtr2, Mthfr, Pkp4, Rbm38, Cnot6, Kifc1, Nckap5, Fryl, Spats2, Metap1, Fbn1, Chn2, Ralyl, Gm20403, Hacl2, Cnot11, Pnpla7, Rnps1, Dcun1d5, Wdr44,
Zswim4, Sppl3, Morn4, Tex264, Mrpl22, Mxd4, Cecr2, Specc1l, Gfpt2, Parvb, Zc3h10, Desi1, Il3ra, Pabpc1l, Lurap1, Ppfia2, Fank1, Hus1b, Ogdhl, Ccdc124, Taldo1, Eif1a, Prim1, Ppp1r3b, Slc5a3,
Gm10337, Efcab14, Tns1, Utp14a, Dusp18, Dtymk, P2ry2, Helb, Zfp639, Aldh9a1, Nphp4, Lrig2, Mmgt1, Pnma8a, St3gal2, Lamb3, Ugt1a9, Epop, Mapre2, Wdr12, Psmc2, Zscan29, Hp1bp3, Setd1a, Rab33b,
Zfp30, Spink4, Trim68, Lgi4, Tmem163, Dbndd1, Lta4h, Smad1, Slc30a7, Fibcd1, Mcph1, Eif1ad, Cdc7, Cntln, Ankrd35, Npdc1, Hyal3, Cnot1, Hmga2, Zbtb11, Dmxl2, Tbc1d10a, Ankzf1, Rbm39, Tmem11,
Spata7, Cuedc2, Yipf2, Csrp2, Slc4a1, Rfc4, Ppia, Tpm2, Appbp2, Spats2l, Zfp169, Ca11, Vash2, Mien1, Phactr3, Lrr1, Emc1, Btbd10, Mef2b, Ptcd2, Smad6, Itgb5, Txndc17, Kntc1, Gm12185,
Hvcn1, Phf14, E2f1, 2610021A01Rik, Abracl, Bend4, Wdr95, Nipsnap3a, Acad8, Smc1a, Fbxw5, Atf3, Tmcc1, Zer1, Rab26, Vmn1r199, Znfx1, Ppp4r2, Cep250, Slc38a12, Ccdc25, Dcun1d3, Snrpa1, Slc35e2, Stk25,
Aip, Myh9, Uba7, Twnk, Capza2, Dock11, Gm10778, Rfx4, Nudt9, Rtca, Fam20b, Zbtb26, Rprm, Ankle1, Fndc3c1, Rpl7l1, Gprasp3, Arpc2, Dgcr6, Slc25a24, Pnpt1, Nol7, Ssc4d, Dlgap1, Tmem117,
Tmem132a, Fbxo9, Arpc4, Dcaf13, Hoxb3, Hspbp1, Gm11627, Nsa2, Cops3, Itgb3, Rcn3, Wdr77, Klhl13, Ap4m1, Ap4e1, Fuca1, Ralgapa1, Xpc, Zfp777, Gabarapl1, Tollip, Etaa1, Ptpn4, Ppwd1, Pfdn2,
Psmd5, B4galt3, Chst3, H2ac10, Hsd17b8, Kdm5b, Clba1, Trib3, Rrs1, Lsm8, Gse1, Abcg4, Itgb1bp1, Baiap2l2, Imp3, Dbr1, Nfia, Caskin2, Nomo1, Ggnbp2, Zfpl1, C4b, Csk, Tmem141, Hivep2,
Saxo2, Trappc4, Foxred1, A930003A15Rik, Zfp521, Slc20a1, Supv3l1, Rps6kc1, Mpv17l2, Fkbp5, Ly96, Cat, Troap, Dcaf7, Rpp40, Zswim3, Nlgn1, Cask, Blvra, Lzts3, Stat3, Ppp1r11, Prrc2a, Pou2f1, Mertk,
Ntmt1, Hcn3, Mid2, Rps27a, Ston2, Donson, Bms1, Sez6l, Rps2, F3, Ctnnd2, Osgin2, Lhfpl2, Pfkl, Ttc39b, Dnajc10, Rnf157, Ugt1a6a, Rcbtb1, Epha10, Entpd1, Fzd7, Epb41l4a, Ttf1, Maco1,
Set, Tgtp1, Cadm1, Emilin1, Slain1, Nudt6, Kbtbd3, Rnf2, Aldh16a1, Fchsd1, Wdr25, Lypla1, Nr4a1, Lin7a, Nrsn1, Zbtb22, Rsf1, Acat1, Mtmr14, Armh4, Fam50a, Ccdc86, L1cam, Mtcp1, Nexn,
Abhd18, Suds3, Pla2g6, Mettl2, Coa7, Aqp6, Ubr3, Traf6, Gm20518, Gpatch2, Tmem19, Fam13a, Hmgcr, Gm10720, Trappc9, Usp15, Kif1b, Fhl4, Ube2h, Tex14, Tmem191, Tmem245, Pcgf1, Hrh1, Tspan5,
Vkorc1, Tro, Ythdf2, Sh3bp5, Cblc, Napepld, Slit2, Mettl1, Mars2, Ndufa10, Ptgr2, Apba3, Insig2, Epg5, Samhd1, Cdh11, Neurod2, Acsl3, Cdc42ep3, Gtf2e1, Gzmk, Sgk2, Gm20458, Trpm7, Galnt10,
Brd3, Mapkbp1, Mtmr4, Zfhx2, Nusap1, Ranbp6, Slc39a7, Ash2l, Snx15, Zbtb9, Ly75, Celsr1, Gjc2, Sh3glb2, Dap, Ppp1r37, Esyt1, Stk11ip, Ppp1r10, Zfp326, Rimbp2, Dnajc17, Stk38l, Pacrgl, Cipc,
Ripk2, Nat10, Ezr, Ctse, Prkra, Bpifb4, Gcdh, Nudt2, Zrsr2, Ero1b, Ccser1, Abcc4, Lynx1, Dnph1, Slc4a8, Calm3, Mtx3, Ush1g, Gap43, Fbxo44, Lcmt2, Dbt, Mkrn2, Ddx3x, Zfp319,
Brip1, Pnrc1, Uhrf1, Zdhhc8, Nkx6-1, Ccdc180, Dnajc11, Tada2b, Gabrg1, Plscr2, Ascc3, Lrrc7, Ift38, Pnpla6, Osbpl10, Dnajb3, Dvl2, Fech, Zfp87, Inpp4b, Slc25a12, Gnaz, Smarcd3, Nme6, P3h3,
Trmt112, Ripor1, Hif1a, Rpl35a, Bbs5, Ltn1, Acoxl, Eif3i, Kcnip4, Eif3a, Fzd9, St3gal6, Ppan, Adpgk, Sec61b, Mmp2, Jtb, Sart1, Brd2, Nsg1, Megf9, Rpl36, Tmem201, Insl6, Cpox,
Crtc1, Wdr1, Acvrl1, Zcrb1, Smim14, Fam162a, Ak3, Gm5468, Efhd1, Trmt2a, Angptl1, 4930523C07Rik, Leprotl1, Pole4, Gipc1, Lgmn, Nsun3, Chmp7, Crk, Zbp1, Spdye4b, Bean1, Clns1a, Taco1, Slc41a1,
Pappa, Nkain4, Plekhg1, Npc2, Narf, Gdf1, Rnpc3, Kansl1l, Kcnab2, Manf, Hoxd4, Zfc3h1, Cdkn2d, Gng4, Daxx, Iqgap1, Dennd1a, Cul2, Rpl36-ps4, Gal3st4, Nsf, Acat2, Hsp90b1, Kirrel2, Rgl1,
Dnaja1, Commd5, Ndufa3, Naaa, Sin3b, Igsf11, Slc25a23, Wdr83os, Kcnip1, Usp45, Hmgn5, Ppp1r7, Bmpr2, Aff1, Clic4, Ntsr1, Ptpn13, Ckap5, C2cd4b, Inava, Siae, Rnf220, Zw10, Cul5, Lyrm7,
Clybl, Rab1b, Tap2, Kctd5, Plpp5, Pttg1ip, Usp28, Gm10722, Smim45, Eef1akmt2, Zscan12, Tmem270, Wnt11, Pmm1, Mypop, Colgalt1, Pms1, Strip1, Rbpms, Rabl6, Ppp1r16a, Ndufaf7, Nup210, Fbxo38, Tulp2,
Gdpd2, B3galt4, Tln1, Lrriq4, Kin, Cdh18, Epn3, Zbtb25, Adarb2, Sdhc, Gemin7, Zc3h11a, Wdr43, Zic5, Adgra2, Eif2s2, Mis18a, Dnajb1, Nap1l1, Liat1, Tamm41, Mapk7, Wbp1, Kif13b, Glul,
Ell, Arhgap11a, Zfp536, Smurf1, Oma1, Tmem18, Eed, Prph, Tspyl4, Cant1, Srsf1, Phldb2, Cfap74, Etv3, Bet1l, Fbxo31, Gm28778, Pxk, Dip2c, Kcnmb1, Aldh6a1, Fmn1, Eloa, Zfp111, Golga3,
Actr10, Stard9, Wdr24, Dtnb, Tmem42, Rangrf, Mef2a, Nalf2, Samd15, Cstf3, Zfp619, Phactr4, Mdm2, Adhfe1, Ppp1r3e, Bco1, Hpf1, Sympk, Triobp, Arl2, Nfyc, Chrna4, Foxo3, Klhl26, Clpb,
Lrrc28, Acss2, Pafah2, Sphk1, Plag1, Arfgap3, Slc7a1, Invs, Zfp956, Akr1a1, Ankrd13a, Parp8, Psme3ip1, Nlrx1, Tyw2, Gan, Aktip, Zc3hc1, Dcaf15, Ankrd34c, Ap1g1, Myl4, Poldip2, Iars1, Bend7,
Rwdd4a, Pah, Myl3, Flrt3, Slc2a12, Wdr75, Cdkn1c, Zfp39, C2cd2, Sdcbp, Ttc29, Ggh, Ctdsp1, E2f4, Plcd1, Tmem164, Hk2, Sdhaf4, Dgki, Hipk1, Tsc22d2, Gpr139, Fbxl13, Vangl2, Lbh,
Fbxl12, Lonp2, Atp6v1h, Cnot12, Iqub, Nif3l1, Rpl7, Pagr1a, Noxo1, Epdr1, Chst15, Tmem35b, Suv39h2, Rmdn1, Lmbr1l, Prkar1a, Otud1, Dact1, Med25, Hpdl, Sh3gl3, Casc3, Stag2, Cdc50a, Apmap,
Bloc1s4, Rps6ka2, Asph, Sfi1, Nmbr, Napa, Ogg1, Rab17, Meis1, Pank4, Vwa5a, Bin3, Ankrd2, Irgq, Ermn, Ets1, Cnpy3, Ier3, Accs, Lsm7, Spata20, Pomt1, Psen1, Akna, Arl3,
Slc13a4, Paqr6, Napg, Arap1, Srrm2, Noc2l, Rnf5, Gch1, Dennd3, Mmut, Lnpep, Urm1, Med9, Ndufs3, Pmvk, Hspa4, Epha7, Mrpl52, Akt1, Heatr5a, AU040320, Wdr37, Slc46a3, Pla2g2d, Polr2d,
Lancl2, Tapt1, Cxxc4, Ldhd, Mcts2, Cd93, Paqr9, Mitf, Sdha, Tubb2b, Mapk1ip1, Pcyt2, Rpl4, Bbs12, Mcfd2, Arhgap44, Mal, Tubb2a, Vti1a, Bhlhb9, Cadm3, C1ql1, Gemin4, Zscan22, Chsy1,
Copb2, Ankrd26, Zfp174, Trim16, Ndufaf5, Xrcc4, Gcat, Acot11, Eaf1, Slc18a3, L3mbtl1, Plcb2, Mdc1, Scfd1, Cep83, Mis18bp1, Atl2, Asb1, Uba1, Plod2, Nfil3, Eif2ak2, Lrrc49, Rps6, Acaca,
Lamtor4, Fgf12, Alg6, Aldh18a1, Psmd8, Dap3, Ifi35, Bphl, Mydgf, E030030I06Rik, Hlcs, Washc3, Prkg2, Adck5, Mc4r, Ibtk, Myh8, Synpo, Agrp, Dnhd1, Nudt17, Fig4, Cdc42ep4, Bmp5, Rtl8b,
Brms1l, Txlna, Sod3, Usp24, Polr1h, St8sia5, Prune1, 4930447C04Rik, Mybbp1a, Inka2, Fermt2, Tmco4, Twsg1, Olfml2b, Zfand6, Trappc6a, Syf2, Cenph, Borcs7, Ctsh, Mrpl18, 4933424G06Rik, Gen1, Evi2b, Aplp1,
Atrx, Hsp90ab1, Sec23ip, Slc39a9, Zfp202, Mrtfa, Slc25a19, Zfp658, Vps35, Arpp19, Uckl1, Tstd1, Mapk6, Krcc1, Mppe1, Dlx4, Ada, Elmod2, Sec24b, Cpne9, Pkd1l3, Atp5mc2, Kmt2a, Cdc42ep1, Msh5,
Trmt10c, Ccdc88a, Mtg1, Atp6v0a1, Oip5, Eps15l1, Primpol, Cyp26b1, Sulf1, Cpz, Il2ra, Grip2, Bckdha, Elmo3, Tmem63a, Epb41, H2bc18, Pygb, Clu, Ing5, Gpaa1, Itpka, Nhlrc1, Fbxl9, Ipo7,
Ccdc134, Mrgbp, Cdk19, Tbl1xr1, Rsbn1l, 4930444P10Rik, Caap1, Ccdc24, Dctn6, Cryz, Mst1, Fbxo46, Zfp35, R3hdm4, Fras1, Rps27, Ube2g1, 4933427D14Rik, Zar1, Tshz2, C7, Tmem69, Tm9sf4, Msh4, Tstd3,
Rufy4, Sh3bgrl2, Heatr3, Wdr81, Ufsp2, Ier2, Clic1, Ap1s1, Plscr1, Ddx42, Eif2b4, Gorasp2, Arhgef17, Epn2, Krt80, Ppp3ca, Trmt10a, Ttc16, Zfp428, Gmfb, Ncbp2as2, Rbpjl, Akap1, Eno4, Erbb3,
Pik3c2b, Pkn3, Dact3, Gpsm2, Rufy3, Faap20, Maneal, Tpbg, Slc2a13, Zfp971, Gins3, Abcc5, Pomp, Carmil1, Eef1akmt4, Ppa2, Cdkn3, Cflar, Rp2, Afg3l2, Svil, Vps35l, Rusc1, Rhobtb2, Sox21,
Qdpr, Mterf2, Phc3, Simc1, Trim44, Galr1, Apoo, Mxd1, Ndufv3, Pum1, Ca3, Cep70, Rex1bd, Zfp512b, Stx18, Tiprl, Unc50, Mthfd2l, Atp5po, Nid2, Kmt2e, Spag5, Pde10a, Fam32a, Pacs2,
Zfp786, Tmtc3, Mrtfb, Pam16, Nup107, Myoc, Gucy1a1, Dach2, Pik3c3, Cadps, Lipe, C1qtnf2, Acyp1, BC034090, Poli, Necab3, Chdh, Vdac2, Slc7a11, Bod1, Sltm, Zmat1, Hacd2, Stc2, Snrnp200,
AY074887, Nde1, Gm21981, Zeb1, Klhl36, Dnajc18, Sh3rf3, Tmem209, Arhgef10, Adamts1, Pkd2l2, Trp53bp1, Hypk, A930004D18Rik, Cfap144, Ints9, Tsga13, Diaph1, Tagln2, Polr2g, Yap1, Tbcd, Erc2, Trappc5, Psmg2,
Gja3, Gm10721, Prr15, Gm28036, Hnmt, Cdkal1, Stx6, Vip, Stimate, Adam23, Zfp335, Pls1, Itga6, Tubb6, Gfap, Mtcl1, Elk3, Huwe1, Ptgdr2, Zfp612, Camk2d, Dync1h1, Gm42791, Btbd1, Acp1,
Srsf10, Furin, Larp1b, Tmem175, Gjb1, Phlpp1, Mro, Ppil6, Mansc4, Ncf2, Dpp3, Schip1, Fbxw17, Antkmt, Fancl, Gys1, Gpbp1l1, Gm10549, Arfip2, Lca5, Lcorl, P4htm, Pgm2l1, Ipcef1, Aqp5,
Tnfaip1, Phf21b, Zfp37, Lrrc20, Zbtb4, Mapkapk5, Mrps24, Recql, Togaram2, Zfp808, Nap1l4, Slc35b2, Dnajc7, Gm42906, Trip13, Cables2, Rap1b, Nfe2l2, Fgd3, Sat2, Zfp623, Mterf3, Bend6, P2ry1, Spata6l,
Nxpe3, Psmg3, Mtx1, Mapk1ip1l, Cav2, Ssr3, Galnt16, Ccng2, Tsen34, Fgf22, Matn4, Col9a1, Gm8113, Abhd8, Or10ad1, Thoc1, Pcdh11x, Fez2, Aicda, H2-Q4, Tmem200b, Dusp29, Crls1, Ppox, Nqo1,
Lgals1, Eif4g2, Erc1, Crybg3, Lpin1, Sv2a, A430033K04Rik, Vwa5b2, Cirsr, Atrip, Utp20, Ints11, Spryd7, Arg1, Apcdd1, Cfap184, Cacfd1, Rnf168, Drosha, Gpr137c, Gm49948, Cryba4, Pla2g12a, Ndufa7, Klf5,
Xxylt1, Pepd, Gsk3b, Trip10, Drc1, Rnh1, Mrpl55, Slc38a3, Ermp1, Tead3, Rcl1, Gpld1, Micu1, Stoml2, Alx1, Herpud1, Samm50, Rnaseh2b, Tctn1, Ccnb2, Dnmt1, Creb3l1, Tmem60, Scube1, Mipol1

Transcription factor: Olig2 (oligodendrocyte transcription factor 2)
